Organism: Homo sapiens
Source: MSigDB 2026.2.Hs, GO biological process

Members (6):
BMP4, CTNNBIP1, ISL1, NFIB, PHF14, WNT5A

Gene list: GOBP_NEGATIVE_REGULATION_OF_MESENCHYMAL_CELL_PROLIFERATION
negative regulation of mesenchymal cell proliferation
Exact source: GO:0072201
